GO term: late endosome
Species: Drosophila melanogaster
Database: Gene Ontology annotations
Description: A prelysosomal endocytic organelle differentiated from early endosomes by lower lumenal pH and different protein composition. Late endosomes are more spherical than early endosomes and are mostly juxtanuclear, being concentrated near the microtubule organizing center.
Identifier: GO:0005770
Synonyms: prevacuolar compartment
Parent terms: is a endosome
Child terms with annotated genes: multivesicular body (19); late endosome membrane (53); Mon1-Ccz1 complex (3)
Aspect: cellular component
Evidence codes: EXP inferred from experiment; HDA high-throughput direct assay; IBA biological aspect of ancestor; IDA direct assay; IEA electronic annotation; IMP mutant phenotype; ISS sequence or structural similarity

Genes annotated directly (37):
- aph-1 (anterior pharynx defective 1): located in, IDA PMID:20421416
- arr (arrow): colocalizes with, IDA PMID:16530179
- Bulli (bulli): located in, EXP PMID:32499409; IEA
- c11.1 (c11.1): located in, IDA PMID:25453831
- CG15118 (uncharacterized protein): is active in, IBA | located in, IEA
- CG42638 (uncharacterized protein): located in, IDA PMID:26387958
- Chmp1 (Charged multivesicular body protein 1): located in, IDA PMID:24753138; ISS
- ClC-b (Chloride channel-b): is active in, IBA | located in, IDA PMID:26098226; IDA PMID:28579255
- Cln3 (Cln3): is active in, IBA | located in, IDA PMID:19028667
- comm (commissureless): located in, IDA PMID:23696892
- CtsL1 (Cathepsin L1): located in, IDA PMID:33112206
- ema (endosomal maturation defective): colocalizes with, IDA PMID:20194640; IBA | located in, IDA PMID:25453831
- fdl (fused lobes): located in, IDA PMID:16339150
- fz2 (frizzled 2): colocalizes with, IDA PMID:16530179
- g (garnet): located in, IDA PMID:21490149
- ifc (infertile crescent): located in, IMP PMID:28507162
- N (Notch): colocalizes with, IDA PMID:20482700 | located in, IDA PMID:25365996; IEA
- Nct (Nicastrin): located in, IDA PMID:20421416
- Ndfip (Nedd4 family interacting protein): located in, IDA PMID:20966964
- Ocrl (Oculocerebrorenal syndrome of Lowe): located in, IDA PMID:21658948
- pen-2 (presenilin enhancer): located in, IDA PMID:20421416
- Psn (Presenilin): located in, IDA PMID:20421416
- Rab14 (Rab14): located in, HDA PMID:22000105; IDA PMID:24119134
- Rab39 (Rab39): located in, HDA PMID:22000105
- Rab7 (Rab7): is active in, IBA | located in, IDA PMID:11136982; IDA PMID:16137758; IDA PMID:19000840
- Rab9 (Rab9): is active in, IBA | located in, IDA PMID:23322046
- RabX1 (RabX1): located in, IDA PMID:32059769
- rush (rush hour): located in, IDA PMID:22160599
- Sap-r (Saposin-related): is active in, IBA | located in, IDA PMID:28389479
- scaf (scarface): colocalizes with, IDA PMID:20379222
- serp (serpentine): located in, IDA PMID:23322046
- spdo (sanpodo): located in, IDA PMID:16113648; IDA PMID:25365996
- stac (staccato): located in, EXP PMID:27323327; IEA
- Trpml (Transient receptor potential cation channel, mucolipin): located in, IDA PMID:26387958
- Vps35 (Vacuolar protein sorting 35): is active in, IBA | located in, IDA PMID:23322046
- Vps39 (Vacuolar protein sorting 39): located in, ISS; IEA
- wg (wingless): colocalizes with, IDA PMID:16530179

Genes annotated directly: is active in, IBA (7):
CG7523, Lerp, lt, Snx16, Vps15, Vps8, Wdr81

Genes annotated directly: located in, IEA (8):
- CG2611 (uncharacterized protein)
- CG3526 (uncharacterized protein)
- CG6005 (uncharacterized protein)
- Lkb1 (Lkb1 kinase)
- Plekhm1 (Pleckstrin homology and RUN domain containing M1)
- Rab27 (Rab27)
- sca (scabrous)
- unc-13-4A (unc-13-4A)

Genes annotated directly: located in, ISS (14):
- CG10026 (uncharacterized protein)
- CG10237 (uncharacterized protein)
- CG10301 (uncharacterized protein)
- CG12926 (uncharacterized protein)
- CG1902 (uncharacterized protein)
- CG2663 (uncharacterized protein)
- CG30339 (uncharacterized protein)
- CG3091 (uncharacterized protein)
- CG31636 (uncharacterized protein)
- CG3191 (uncharacterized protein)
- CG33514 (uncharacterized protein)
- CG33965 (uncharacterized protein)
- CG33966 (uncharacterized protein)
- CG3823 (uncharacterized protein)

Further genes annotated to more specific terms (59):
- acs (arcus)
- car (carnation)
- Ccz1 (Caffeine, calcium, zinc sensitivity 1)
- CG12645 (uncharacterized protein)
- CG13510 (uncharacterized protein)
- CG13511 (uncharacterized protein)
- CG13516 (uncharacterized protein)
- CG13559 (uncharacterized protein)
- CG30196 (uncharacterized protein)
- CG30269 (uncharacterized protein)
- CG30273 (uncharacterized protein)
- CG32225 (uncharacterized protein)
- CG32280 (uncharacterized protein)
- CG4080 (uncharacterized protein)
- CG4250 (uncharacterized protein)
- CG42565 (uncharacterized protein)
- CG42566 (uncharacterized protein)
- CG6707 (uncharacterized protein)
- CHMP2B (Charged multivesicular body protein 2b)
- dbr (debra)
- Delta (delta)
- dor (deep orange)
- dsb (debris buster)
- dx (deltex)
- Hmt-1 (Heavy metal tolerance factor 1)
- HPS4 (Hermansky-Pudlak Syndrome 4)
- Lamp1 (Lamp1)
- Lamtor1 (Late endosomal/lysosomal adaptor, MAPK and MTOR activator 1)
- Lrrk (Leucine-rich repeat kinase)
- Mon1 (Monensin sensitivity 1)
- Mvb12 (Multivesicular body subunit 12)
- Npc1a (Niemann-Pick type C-1a)
- path (pathetic)
- pHCl-2 (pH-sensitive chloride channel 2)
- Rab5 (Rab5)
- rho (rhomboid)
- ru (roughoid)
- S (Star)
- Ser (Serrate)
- shrb (shrub)
- spin (spinster)
- Start1 (Start1)
- tkv (thickveins)
- Vamp7 (Vesicle-associated membrane protein 7)
- Vps11 (Vacuolar protein sorting 11)
- Vps13 (Vacuolar protein sorting 13)
- Vps16A (Vacuolar protein sorting 16A)
- Vps16B (Vacuolar protein sorting 16B)
- Vps2 (Vacuolar protein sorting 2)
- Vps20 (Vacuolar protein sorting 20)
- Vps24 (Vacuolar protein sorting 24)
- Vps29 (Vacuolar protein sorting 29)
- Vps36 (Vacuolar protein sorting 36)
- Vps37B (Vacuolar protein sorting 37B)
- Vps4 (Vacuolar protein sorting 4)
- Vps60 (Vacuolar protein sorting 60)
- Vsp37A (Vacuolar protein sorting 37A)
- Vta1 (Vesicle trafficking 1)
- wls (wntless)
